Gene list: histidine metabolic process
Species: Homo sapiens
Database: Harmonizome dataset GO Biological Process Annotations 2015
Description: The chemical reactions and pathways involving histidine, 2-amino-3-(1H-imidazol-4-yl)propanoic acid. (Gene Ontology, GO_0006547)
Link: http://amigo.geneontology.org/amigo/term/GO:0006547
Set type: biological process

Genes (7):
AMDHD1, FTCD, HAL, HDC, MTHFD1, MTHFD2L, UROC1
